Organism: Danio rerio
Source: ZFIN single-gene phenotypes, by affected structure or process
Aspect: zebrafish anatomy

Genes whose perturbation gives this phenotype (1):
- nfasca (neurofascin homolog (chicken) a): (anatomical axis spatial pattern) nfasca<tum112/tum112>; tum101Tg/tum101Tg ZDB-PUB-220217-6

Further genes annotated to more specific terms (15):
- adgrg1 (adhesion G protein-coupled receptor G1)
- bace2 (beta-secretase 2)
- cd59a (CD59 molecule (CD59 blood group) a)
- chd7 (chromodomain helicase DNA binding protein 7)
- dync1h1 (dynein, cytoplasmic 1, heavy chain 1)
- erbb3b (erb-b2 receptor tyrosine kinase 3b)
- nkx2.2a (NK2 homeobox 2a)
- nrg1 (neuregulin 1)
- pard3ab (par-3 family cell polarity regulator alpha, b)
- sec63 (SEC63 homolog, protein translocation regulator)
- slc16a2 (solute carrier family 16 member 2)
- smn1 (survival of motor neuron 1, telomeric)
- sox10 (SRY-box transcription factor 10)
- tuba8l3 (tubulin, alpha 8 like 3)
- ypel3 (yippee-like 3)

Phenotype: myelin accumulating cell
Identifier: ZFA:0009163
Synonyms: myelin accumulating cells
Parent terms: is a cell
Child terms with annotated genes: myelinating Schwann cell (16)
